Organism: Homo sapiens
Source: DGIdb

Targets (7):
- LATS1 (large tumor suppressor kinase 1): inhibitor; GuideToPharmacology
- PAK1 (p21 (RAC1) activated kinase 1): inhibitor; GuideToPharmacology
- PAK2 (p21 (RAC1) activated kinase 2): inhibitor; GuideToPharmacology
- PAK3 (p21 (RAC1) activated kinase 3): inhibitor; GuideToPharmacology
- PAK4 (p21 (RAC1) activated kinase 4): inhibitor; GuideToPharmacology, TTD
- PAK5 (p21 (RAC1) activated kinase 5): inhibitor; GuideToPharmacology
- PAK6 (p21 (RAC1) activated kinase 6): inhibitor; GuideToPharmacology

Compound: PF-3758309
